# dermatitis

Organism: Mus musculus
Source: Mouse Genome Informatics, Mammalian Phenotype annotations of single-gene genotypes

inflammation of the skin (redness and itching) caused by an allergic reaction or contact with an irritant

Genes whose perturbation gives this phenotype (69):
- Elovl3 (ELOVL fatty acid elongase 3): Elovl3<tm1Jaco>/Elovl3<tm1Jaco> PMID:14581464
- Foxo3 (forkhead box O3): Foxo3<tm1.1Rdp>/Foxo3<tm1.1Rdp> PMID:17254969
- Dsg4 (desmoglein 4): Dsg4<lah-J>/Dsg4<lah-J> PMID:10839719; Dsg4<lah>/Dsg4<lah> PMID:8752833
- Zfp36 (zinc finger protein 36): Zfp36<tm1Pjb>/Zfp36<tm1Pjb> PMID:8630730
- Tinf2 (Terf1 (TRF1)-interacting nuclear factor 2): Tinf2<tm2.2Tdl>/Tinf2<+> PMID:24449270
- Plgrkt (plasminogen receptor, C-terminal lysine transmembrane protein): Plgrkt<tm1Lmls>/Plgrkt<tm1Lmls> PMID:27714956; Plgrkt<tm1Lmls>/Plgrkt<+> PMID:27714956
- Tmem79 (transmembrane protein 79): Tmem79<ma>/Tmem79<ma> PMID:24060273; Tmem79<ma>/Tmem79<ma> PMID:24084074
- Brca1 (breast cancer 1, early onset): Brca1<tm5.1Cxd>/Brca1<tm5.1Cxd> PMID:19996295
- Mme (membrane metallo endopeptidase): Mme<tm1Cge>/Mme<tm1Cge> PMID:11145711
- Ctsl (cathepsin L): Ctsl<nkt>/Ctsl<nkt> PMID:10199917; Ctsl<tm1Alpk>/Ctsl<tm1Alpk> PMID:15154914; Ctsl<nkt>/Ctsl<nkt> PMID:12163394
- Flg (filaggrin): Flg<ft>/Flg<ft> PMID:22409988; Flg<tm1Amag>/Flg<tm1Amag> PMID:22409988; Flg<ft>/Flg<ft> PMID:23844115
- Kitl (kit ligand): Kitl<Sl>/Kitl<Sl-d> PMID:319242
- Fgl1 (fibrinogen-like protein 1): Fgl1<tm1b(EUCOMM)Hmgu>/Fgl1<tm1b(EUCOMM)Hmgu> PMID:30580966
- Polb (polymerase (DNA directed), beta): Polb<tm1.1Jbsw>/Polb<tm1.1Jbsw> PMID:24388753; Polb<tm1.1Jbsw>/Polb<+> PMID:24388753
- Nfkbiz (nuclear factor of kappa light polypeptide gene enhancer in B cells inhibitor, zeta): Nfkbiz<tm1Aki>/Nfkbiz<tm1Aki> PMID:15241416; Nfkbiz<tm1Mamo>/Nfkbiz<tm1Mamo> PMID:15491998; Nfkbiz<tm1Aki>/Nfkbiz<tm1Aki> PMID:18441309
- Sharpin (SHANK-associated RH domain interacting protein): Sharpin<cpdm>/Sharpin<cpdm> PMID:8362989; Sharpin<cpdm-Dem>/Sharpin<cpdm-Dem> PMID:17538631
- Alox15 (arachidonate 15-lipoxygenase): Alox15<tm1Fun>/Alox15<tm1Fun> PMID:17043146
- Vdr (vitamin D (1,25-dihydroxyvitamin D3) receptor): Vdr<tm1Ska>/Vdr<tm1Ska> PMID:16880407
- Irf2 (interferon regulatory factor 2): Irf2<tm1Mak>/Irf2<tm1Mak> PMID:11114377
- Fgr (FGR proto-oncogene, Src family tyrosine kinase): Fgr<Mhdaali18>/Fgr<Mhdaali18> PMID:16964445; Fgr<Mhdaali18>/Fgr<+> PMID:16964445
- Scn9a (sodium channel, voltage-gated, type IX, alpha): Scn9a<tm1Dgen>/Scn9a<tm1Dgen> PMID:25188265
- Relb (Relb proto-oncogene, NFKB subunit): Relb<tm1Brv>/Relb<tm1Brv> PMID:10940923
- Foxp3 (forkhead box P3): Foxp3<sf>/Y PMID:2053595; Foxp3<tm1Tch>/Y PMID:16275384; Foxp3<tm1.1Ayr>/Foxp3<tm1.1Ayr> PMID:17136045; 2 more
- Ackr2 (atypical chemokine receptor 2): Ackr2<tm1Gjg>/Ackr2<tm1Gjg> PMID:15750596
- Eps15 (EGFR pathway substrate 15): Eps15<tm1a(KOMP)Wtsi>/Eps15<tm1a(KOMP)Wtsi> PMID:24652767
- Slc33a1 (solute carrier family 33 (acetyl-CoA transporter), member 1): Slc33a1<tm1.1Lpu>/Slc33a1<+> PMID:24828632
- C9orf72 (C9orf72, member of C9orf72-SMCR8 complex): C9orf72<tm1Eggn>/C9orf72<tm1Eggn> PMID:27412785; C9orf72<tm1Eggn>/C9orf72<+> PMID:27412785; C9orf72<tm1.1Eggn>/C9orf72<tm1.1Eggn> PMID:27412785; 1 more
- Hic1 (hypermethylated in cancer 1): Hic1<tm1Sbb>/Hic1<+> PMID:12539045
- Tcrd (T cell receptor delta chain): Tcrd<tm1Mom>/Tcrd<tm1Mom> PMID:11927630
- Il36rn (interleukin 36 receptor antagonist): Il36rn<tm1Kopf>/Il36rn<tm1Kopf> PMID:23064362
- Slc30a4 (solute carrier family 30 (zinc transporter), member 4): Slc30a4<lm>/Slc30a4<lm> PMID:619449
- Gsdma3 (gasdermin A3): Gsdma3<M2Btlr>/Gsdma3<M2Btlr>
- Stard7 (StAR related lipid transfer domain containing 7): Stard7<tm1a(EUCOMM)Wtsi>/Stard7<+> PMID:25980009
- Trex1 (three prime repair exonuclease 1): Trex1<tm1Tld>/Trex1<tm1Tld> PMID:22284419; Trex1<tm1Tld>/Trex1<tm1Tld> PMID:28351661
- Ctse (cathepsin E): Ctse<tm1Kjy>/Ctse<tm1Kjy> PMID:14769879
- Mpzl3 (myelin protein zero-like 3): Mpzl3<rc>/Mpzl3<rc> PMID:15482472
- Mefv (Mediterranean fever): Mefv<tm3.1(MEFV)Chae>/Mefv<tm3.1(MEFV)Chae> PMID:21600797; Mefv<tm4.1(MEFV)Chae>/Mefv<tm4.1(MEFV)Chae> PMID:21600797; Mefv<tm5.1(MEFV)Chae>/Mefv<tm5.1(MEFV)Chae> PMID:21600797
- Mta2 (metastasis-associated gene family, member 2): Mta2<tm1.1Yzha>/Mta2<tm1.1Yzha> PMID:18353770
- Rag1 (recombination activating 1): Rag1<tm1Mom>/Rag1<tm1Mom> PMID:16880407
- Prnp (prion protein): Prnp<em2.1(Prnp*D178N)Jwat>/Prnp<em2.1(Prnp*D178N)Jwat> PMID:39087478; Prnp<em3.1(Prnp*E200K)Jwat>/Prnp<em3.1(Prnp*E200K)Jwat> PMID:39087478
- Itgb2 (integrin beta 2): Itgb2<tm1Bay>/Itgb2<tm1Bay> PMID:14634077; Itgb2<tm2Bay>/Itgb2<tm2Bay> PMID:9653089; Itgb2<tm1Bay>/Itgb2<tm1Bay> PMID:12819024; 1 more
- Gpx8 (glutathione peroxidase 8 (putative)): Gpx8<tm1Lex>/Gpx8<tm1Lex>
- Blmh (bleomycin hydrolase): Blmh<tm1Geh>/Blmh<tm1Geh> PMID:10200322
- Arih2 (ariadne RBR E3 ubiquitin protein ligase 2): Arih2<tm1Mak>/Arih2<tm1Mak> PMID:23179078
- Nfkbia (nuclear factor of kappa light polypeptide gene enhancer in B cells inhibitor, alpha): Nfkbia<tm1Stw>/Nfkbia<tm1Stw> PMID:8628301
- Fto (FTO alpha-ketoglutarate dependent dioxygenase): Fto<tm1.3Pzg>/Fto<tm1.3Pzg> PMID:21103374; Fto<tm1.2Pzg>/Fto<tm1.2Pzg> PMID:21103374
- Clpp (caseinolytic mitochondrial matrix peptidase proteolytic subunit): Clpp<Gt(IST11134F10)Tigm>/Clpp<Gt(IST11134F10)Tigm> PMID:23851121; Clpp<Gt(IST13563G11)Tigm>/Clpp<Gt(IST13563G11)Tigm> PMID:23851121
- Tom1l2 (target of myb1-like 2 (chicken)): Tom1l2<Gt(XG909)Byg>/Tom1l2<Gt(XG909)Byg> PMID:18343975
- Trpv3 (transient receptor potential cation channel, subfamily V, member 3): Trpv3<Nh>/Trpv3<+> PMID:9250484
- Ereg (epiregulin): Ereg<tm1Sawa>/Ereg<tm1Sawa> PMID:15365177
- Adam17 (a disintegrin and metallopeptidase domain 17): Adam17<woe>/Adam17<woe> PMID:20194968
- Card11 (caspase recruitment domain family, member 11): Card11<unm>/Card11<unm> PMID:12818157; Card11<m1Btlr>/Card11<m1Btlr> PMID:19260764
- Trim21 (tripartite motif-containing 21): Trim21<tm1Mwah>/Trim21<tm1Mwah> PMID:19635858; Trim21<tm1Mwah>/Trim21<+> PMID:19635858
- Fads2 (fatty acid desaturase 2): Fads2<tm1Mtna>/Fads2<tm1Mtna> PMID:19351970
- Pkp3 (plakophilin 3): Pkp3<tm1.1Fvr>/Pkp3<tm1.1Fvr> PMID:18079750
- Top3b (topoisomerase (DNA) III beta): Top3b<tm1Jcw>/Top3b<tm1Jcw> PMID:11331780
- seb (seborrheic dermatitis): seb/seb
- Diaph1 (diaphanous related formin 1): Diaph1<tm1Asal>/Diaph1<tm1Asal> PMID:17699759
- Itgb3 (integrin beta 3): Itgb3<tm1Hyn>/Itgb3<tm1Hyn> PMID:9916135
- Dsc1 (desmocollin 1): Dsc1<tm1Dga>/Dsc1<tm1Dga> PMID:11714727
- Clec10a (C-type lectin domain family 10, member A): Clec10a<tm1Hed>/Clec10a<tm1Hed> PMID:31811054; Clec10a<m1>/Clec10a<m1> PMID:31811054
- Cacna1c (calcium channel, voltage-dependent, L type, alpha 1C subunit): Cacna1c<tm2Itl>/Cacna1c<+> PMID:24371506
- Nlrp3 (NLR family, pyrin domain containing 3): Nlrp3<tm1Wstr>/Nlrp3<+> PMID:19501001
- Ndfip1 (Nedd4 family interacting protein 1): Ndfip1<Gt(RRD002)Byg>/Ndfip1<Gt(RRD002)Byg> PMID:17137798
- Sh3bp2 (SH3-domain binding protein 2): Sh3bp2<tm1Bjro>/Sh3bp2<tm1Bjro> PMID:17218256
- Plcg2 (phospholipase C, gamma 2): Plcg2<Ali5>/Plcg2<+> PMID:15845450
- Rel (Rel proto-oncogene, NFKB subunit): Rel<tm1Brv>/Rel<tm1Brv> PMID:9529314
- Traf3ip2 (TRAF3 interacting protein 2): Traf3ip2<adjm>/Traf3ip2<adjm> PMID:20660351
- Fasl (Fas ligand): Fasl<gld>/Fasl<gld> PMID:19794494; Fasl<tm1.1Ast>/Fasl<tm1.1Ast> PMID:19794494

Further genes annotated to more specific terms (3):
Ikbkg, Loricrin, Rag2

Identifier: MP:0001194
Synonyms: irritated skin
Parent terms: is a skin inflammation
Child terms with annotated genes: erythroderma (5); seborrheic dermatitis (1); perioral dermatitis (1)
